Organism: Caenorhabditis elegans
Source: WormEnrichr library Anatomy AutoRIF Predicted zscore
Set type: genes predicted for the term from their co-expression with genes already linked to it

Genes (200):
M04C3.1, nep-2, nhr-45, fut-1, egl-15, fbl-1, mrp-1, sma-9, tat-2, ifb-1, dnbp-1, emb-9, F55H12.3, vha-20, kola-5, fln-2, nrfl-1, kin-2, nhr-14, lin-2, F21C10.7, unc-82, hda-4, fard-1, pat-12,
hum-5, pry-1, hex-2, unc-73, mct-4, soc-2, zoo-1, adah-1, dlk-1, hif-1, mans-2, nkb-1, blmp-1, maph-1.1, egl-8, nhx-4, F43B10.1, rbc-1, catp-7, ncr-1, fdgt-1, pitp-1, hpo-34, mca-3, bar-1,
pbo-4, gly-6, dec-7, itr-1, dhcr-24, R07E3.1, T23F2.2, saeg-1, Y47G6A.5, C26D10.6, unc-70, unc-43, cdh-1, tub-2, fshr-1, plc-2, klp-4, ceh-18, eef-1A.2, ptp-1, pde-6, lfe-2, eps-8, pes-7, F56D5.6,
math-4, C34F6.10, acy-3, zfh-2, slo-1, frm-7, inx-16, C44H9.5, R09H10.5, ace-2, ifd-1, dct-6, F54D1.6, cpz-2, sma-10, F42G2.2, tep-1, oac-46, let-805, camt-1, deb-1, T21C9.6, lim-9, egl-10, plc-1,
gid-2, hir-1, klf-1, lin-14, F46H5.7, F49E2.2, vhp-1, dep-1, vab-10, egl-19, F46G10.2, unc-53, vab-19, T19D12.6, gba-1, exc-5, par-1, T04B8.5, ifp-1, smp-2, math-26, cest-26, unk-1, nhl-1, Y102A11A.3,
gtl-1, rskn-2, C14A4.12, F13D2.1, ifo-1, nkb-3, gei-1, unc-83, syg-1, unc-116, cpna-1, F10G8.8, rig-6, tpa-1, gon-1, gcp-2.1, tmem-24, jph-1, kola-2, mab-31, shn-1, bam-2, F28C1.3, ipla-7, kgb-1,
pcp-1, C18B2.5, nhr-8, tax-6, K04A8.1, atgp-1, scav-1, ZC190.4, sma-5, ncs-2, kin-29, mlk-1, K03A11.5, nep-22, C14H10.3, xdh-1, F56F10.1, pat-2, Y32F6B.1, Y54F10AM.8, unc-68, kcc-2, Y43E12A.2, ncx-2, ZC506.1,
sup-37, F14B8.5, lin-18, trak-1, Y43C5A.2, C38H2.2, inx-15, wdr-62, zipt-2.1, mbl-1, ifb-2, F07A11.4, gon-2, nhr-3, dapk-1, egl-44, ampd-1, ptr-21, lev-10, itx-1, fut-8, dsc-4, Y32F6A.4, unc-44, hlb-1

Gene set: intestinal lumen
